# Uhrf1 (ubiquitin-like, containing PHD and RING finger domains, 1)

Organism: Mus musculus
Source: ChIP-Atlas target genes
Method: ChIP-seq peaks within 1 kb of the transcription start site, averaged over public experiments; at most 1,000 genes are listed

Genes ranked by mean peak score (2):
Oasl1, Asmt
